EYE
Homo sapiens, Enrichr library TISSUES Curated 2025

Set type: genes or proteins expressed in a tissue or cell type
Resource: https://tissues.jensenlab.org/Search

Genes (1247):
ABAT, ABCA12, ABCA4, ABCB10, ABCC5, ABCG1, ABHD11, ABLIM1, ACADS, ACER3, ACOD1, ACOX1, ACSL4, ACTG1, ACVR1B, ADCY6, ADD2, ADGRA3, ADGRG4, ADSL, ADSS2, AEBP2, AFG1L, AFG3L2, AGMO,
AGO2, AGRN, AGTRAP, AHCYL1, AHNAK2, AIPL1, AK1, AKNA, AKR1B1, AKR1B10, AKR1B15, ALDH1A1, ALDH1B1, ALDH4A1, ALDOC, ALG12, ALPK3, AMER2, ANGPTL7, ANK2, ANKRD10, ANKRD13C, ANKRD33, ANKZF1, ANO2,
ANTKMT, ANXA4, AOC2, AP3M1, APH1A, APIP, APOD, APOE, APOLD1, APP, ARF1, ARFGAP2, ARHGAP11A, ARHGAP17, ARHGAP32, ARHGDIG, ARHGEF10L, ARL4D, ARL6IP4, ARMC10, ARMCX3, ARMS2, ARR3, ASMT, ASPSCR1,
ASRGL1, ASTN2, ATAD2, ATG16L2, ATG3, ATOH7, ATOH8, ATP1A4, ATP1B1, ATP1B2, ATP2A2, ATP5F1A, ATP5PF, ATP6V1B2, ATP6V1C2, ATP6V1H, ATP8B3, AUNIP, AUP1, B2M, B3GAT3, B4GALT3, BAIAP2L2, BCAR1, BCKDHB,
BCL10, BCL11B, BCL2L13, BCO1, BEX3, BFSP1, BFSP2, BIVM, BLOC1S5, BNIP2, BOLA2B, BOP1, BRD1, BRF2, BRSK2, BSG, BTBD6, BTN2A2, BZW1, C1GALT1C1, C2CD3, CA12, CAAP1, CABLES2, CABP1,
CABP2, CABP4, CABP5, CACNA1F, CACNA2D4, CACNG6, CALN1, CALR, CAMSAP1, CAMSAP2, CAMTA2, CAPRIN1, CAPZA2, CAPZB, CARD8, CASP9, CBFA2T2, CBFB, CCDC14, CCNF, CCNG1, CD44, CDC42EP4, CDC73, CDCA7L,
CDH23, CDIP1, CDK5RAP2, CDPF1, CDR2, CDS2, CDYL, CENPL, CEP170B, CEP41, CERKL, CERS6, CES3, CHD1L, CHD7, CHEK2, CHN1, CHRFAM7A, CHRM5, CHRNA5, CHRNB1, CHTOP, CHURC1-FNTB, CIAO2B, CIRSR,
CISD2, CKB, CLASP1, CLCA2, CLCN2, CLCN3, CLCN4, CLCN7, CLDN9, CLDND1, CLNS1A, CLRN1, CLTB, CLUL1, CNGA1, CNGB1, CNGB3, CNPY2, CNRIP1, CNTNAP2, COG2, COL12A1, COL4A2, COL4A4, COL4A6,
COMMD7, COPG2, COPS5, CORO2A, COX6B1, COX6C, CPA6, CPE, CPLX1, CPLX4, CPSF4, CPT1A, CPT1C, CRB1, CRB2, CRB3, CREB1, CREBRF, CRK, CRMP1, CRX, CRYBB1, CRYBB2, CRYBB3, CRYGA,
CRYGC, CRYGD, CRYGS, CRYM, CRYZL1, CTPS1, CTSH, CTSV, CUEDC2, CUL7, CWC22, CWC25, CXCL2, CXXC5, CYP26B1, CYP4V2, DACH1, DAPL1, DARS1, DAXX, DBN1, DBNDD1, DBNL, DCAF11, DCUN1D4,
DDI2, DDX42, DDX46, DDX47, DDX50, DDX51, DFFA, DGKI, DGLUCY, DHFR, DHRS3, DHRS7, DHRS9, DHX34, DLC1, DLG1, DLGAP5, DLK2, DLX3, DMD, DNAJC16, DNAJC5, DNPEP, DOCK9, DOK6,
DPH5, DPY19L4, DPYSL2, DPYSL4, DRAM2, DRD2, DST, DSTYK, DTD2, DTNB, DUT, DYNC2H1, E2F2, ECH1, ECM2, ECSIT, EDC3, EED, EEF1B2, EEF1G, EFCAB11, EFHD1, EFNB1, EFR3A, EGFLAM,
EIF1, ELF3, ELOVL4, ELOVL5, EMC8, EML5, ENO1, ENO2, ENTREP2, EPAS1, EPB41L2, EPHA5, EPHA8, EPRS1, ERC1, ERCC5, ERLN, ERO1A, ESRRG, ETHE1, EXOC7, EYA2, EYA3, EYA4, F2R,
F2RL2, FABP7, FAIM, FAM161A, FAM168B, FAM184A, FAM20B, FAM53C, FANCE, FANCL, FASN, FASTKD1, FBXL4, FBXO44, FGF11, FGF12, FGF13, FGF14, FGFR2, FIP1L1, FKBP15, FKBP8, FLYWCH1, FMN1, FN1,
FN3KRP, FNTA, FOSL2, FOXE3, FOXRED2, FRMPD1, FRMPD2, FSCN1, FSCN2, FTO, FUNDC2, FUZ, FXN, FZD1, FZD5, G6PC2, G6PC3, GABRB3, GABRR1, GABRR2, GALNT14, GALR3, GAPDH, GARS1, GAS2L1,
GAS7, GBP6, GDAP1L1, GDI1, GDPD5, GFRA1, GGA2, GID4, GJA3, GJA8, GLO1, GLRX, GLUL, GLYAT, GMDS, GMPPB, GNA11, GNAT1, GNAT2, GNB3, GNGT2, GNL3, GOLGB1, GOLM1, GOLPH3,
GON4L, GORASP1, GPLD1, GPN2, GPN3, GPR143, GPR152, GPR155, GPR75, GPX4, GRHL3, GRID1, GRID2, GRIK1, GRIPAP1, GRK1, GRK7, GSG1, GSK3A, GSK3B, GSTM4, GSTO1, GTF2F1, GTF2F2, GTF2H3,
GUCA1ANB-GUCA1A, GUCA1C, GUCY2D, GUCY2F, GUK1, H2AJ, H2BC15, H3-3B, H4C15, HACD3, HAGHL, HAUS6, HAUS8, HBEGF, HDAC5, HDAC9, HEBP2, HECTD4, HERPUD1, HES2, HEXA, HEXIM2, HINFP, HINT3, HIRA,
HKDC1, HLA-G, HLX, HMGB3, HNRNPA0, HNRNPA1, HNRNPC, HNRNPU, HNRNPUL1, HOXC13, HOXC8, HOXC9, HPCA, HPS5, HR, HROB, HS6ST1, HSCB, HSD17B11, HSD17B14, HSPA2, HTR1D, HVCN1, ICE1, IGDCC3,
IGF2BP3, IGFBP2, IGFLR1, IGSF21, IL32, IMMP1L, IMPG1, INF2, INHBA, INTS13, INTS3, IP6K1, IRF3, IRS1, ISL2, ISLR, ISOC1, IST1, ITM2C, ITPK1, IWS1, JAM3, KAT14, KAT2A, KCNAB2,
KCNB1, KCNC3, KCNE1, KCNIP4, KCNJ12, KCNJ13, KCNJ2, KCNMA1, KCNMB4, KCNQ2, KCNQ4, KCNQ5, KCNS1, KCNS3, KCTD10, KCTD16, KDM2A, KDM3B, KDM5A, KDM5C, KHDRBS3, KIF12, KIF13A, KIF17, KIF1A,
KIF3A, KIFC3, KIRREL2, KLF10, KLHDC3, KLHL18, KLHL23, KLRG2, KPNB1, KREMEN1, KRT12, KRT3, LACRT, LAMB3, LAP3, LEPROTL1, LGALS12, LGSN, LIM2, LIN37, LMBR1, LMCD1, LMNB1, LMO1, LMO4,
LOC102723553, LOC102724560, LOC102724652, LOC112694756, LONP1, LOXL4, LPCAT1, LRFN4, LRIG1, LRIT1, LRIT2, LRP12, LRP8, LRRC38, LRWD1, LSM1, LSM10, LTA4H, LUM, LYPLA1, LYSMD3, MACROD1, MAGED4, MAGED4B, MALSU1,
MAN1C1, MANF, MAP3K5, MAP4, MAPRE2, MATK, MBTD1, MCTS1, MCU, MEA1, MED15, MED24, MED25, MED30, MEF2D, MEGF10, METTL25B, METTL2B, METTL9, MFGE8, MFSD2A, MGARP, MICOS10-NBL1, MIER1, MINDY4,
MKRN2, MLXIPL, MLYCD, MON1B, MOSPD3, MPND, MPP2, MPP3, MPP4, MPZ, MRPL18, MRPL40, MRPL51, MRPL57, MRPS23, MRPS34, MRPS5, MRPS7, MSMO1, MSRB2, MTA2, MTARC1, MTHFD1, MTHFD1L, MTLN,
MTMR6, MTNR1B, MTREX, MTRF1L, MTX3, MUSK, MVP, MXRA8, MYBBP1A, MYBL2, MYCBP, MYH10, MYH13, MYL6, MYO1E, MYO1F, MYO7A, MYOC, MYOG, MYRIP, MZT2B, NAA25, NAA40, NACC1, NANOS1,
NANOS2, NASP, NBAS, NCKAP5L, NDP, NDUFA1, NDUFA5, NDUFAF2, NDUFB11, NDUFV1, NECAP2, NECTIN4, NEFH, NEFM, NELFE, NETO1, NEUROD1, NEUROG1, NFATC2IP, NFE2L1, NFX1, NGF, NHLH1, NISCH, NLRP4,
NME2, NME3, NMNAT1, NNAT, NNMT, NOAZFP, NOC4L, NOP2, NOTCH2NLB, NPDC1, NPR1, NPRL3, NPVF, NR1I3, NR2E3, NRARP, NRL, NSDHL, NT5C, NUB1, NUBP2, NUDC, NUDT12, NUDT19, NUDT21,
NUDT4, NUMBL, NVL, NXNL1, NYNRIN, ODAD3, ODF2, OGA, OGG1, OLFM1, OLFML2A, OLFML2B, OPN1LW, OPN1MW3, OPN1SW, OPRPN, OPTC, OPTN, ORMDL1, OTP, OTUB2, OTUD7B, OTULINL, OTX1, OTX2,
OXNAD1, P3H3, PACS2, PACSIN2, PAFAH2, PAGR1, PAICS, PAIP2, PAK4, PALS1, PALS2, PAPSS1, PARD6A, PATL1, PAX6, PCBP2, PCDH15, PCGF6, PCID2, PCP4, PCSK7, PDAP1, PDCL3, PDE5A, PDE6A,
PDE6B, PDE6C, PDE6G, PDE6H, PDE9A, PDGFD, PDXK, PDXP, PEX11B, PEX5, PEX7, PHC2, PHF20, PHF21B, PHLPP2, PHYHIPL, PIBF1, PIGM, PIGO, PITPNC1, PKD2L1, PKM, PLCB4, PLCH1, PLEKHB1,
PLEKHG4, PLGRKT, PLPPR3, PNKD, PNN, PNO1, PNPLA2, POGZ, POLR1D, POLR3E, POLR3GL, PORCN, POTEF, POU4F1, POU4F2, POU6F2, PPCDC, PPDPF, PPEF1, PPEF2, PPIP5K1, PPP1R15B, PPP1R3C, PPP2R5C, PPP2R5D,
PPP2R5E, PPP4R3A, PRDM2, PRELID1, PRELID3B, PREX1, PRKACB, PRKCA, PRKN, PRMT6, PRPF3, PRPF38B, PRR11, PRR14, PRRC2B, PRRT2, PRTFDC1, PSIP1, PSMD3, PSME3IP1, PSMG1, PTBP2, PTCD3, PTGFR, PTH2R,
PTP4A3, PTPN1, PTPN11, PTPN13, PTPN2, PUS7, PXMP2, RAB17, RAB27A, RAB43, RAB5B, RABL2B, RAD54L2, RAI14, RALA, RALB, RANBP3, RASL12, RASSF2, RAX, RAX2, RBBP4, RBM17, RBMXL1, RBP3,
RBPJ, RCC1, RCL1, RCVRN, RD3, RDH10, RDH11, RDH8, RDX, REEP5, REEP6, RELT, REPIN1, RERG, RGL4, RGMA, RGPD4, RGS16, RGS20, RGS5, RGS9BP, RHBDD1, RHBDF2, RHOA, RHOBTB2,
RHOC, RHOD, RIN3, RING1, RIPPLY3, RMND5A, RNF10, RNF123, RNF146, RNF166, RNF213, RNF7, RNPC3, ROM1, RORA, RORB, RP1L1, RPAIN, RPAP1, RPE65, RPGR, RPGRIP1, RPL22, RPL27, RPL34,
RPL36A, RPL39, RPL7, RPL7A, RPL7L1, RPL9, RPLP1, RPRD1A, RPRML, RPS11, RPS15A, RPS19, RPS24, RPS29, RPS3A, RPS6KB1, RPUSD3, RRAD, RRH, RRM2B, RSBN1L, RSU1, RTBDN, RTN3, RTN4,
RXRG, S100A13, S100A9, SAMD11, SAMD7, SARS2, SART3, SBSPON, SCAF1, SCAND3, SCAPER, SCARB2, SCPEP1, SCYL1, SDK2, SEC16B, SEC24A, SEC24B, SEH1L, SEMA4D, SEPTIN9, SERAC1, SERPINF1, SERPINI1, SETD3,
SETX, SF1, SF3A3, SF3B2, SF3B5, SFRP2, SFRP5, SFTPA2, SFXN3, SGCD, SH2B1, SH3BGRL2, SH3BP4, SH3RF1, SHLD2, SHROOM2, SIAH1, SIRT5, SIRT6, SIX3, SIX5, SIX6, SKA2, SLC12A2, SLC12A4,
SLC19A2, SLC1A7, SLC24A1, SLC24A4, SLC24A5, SLC25A23, SLC25A24, SLC25A28, SLC25A33, SLC25A4, SLC25A5, SLC25A6, SLC29A3, SLC29A4, SLC30A6, SLC35A5, SLC37A4, SLC38A1, SLC38A2, SLC38A3, SLC38A5, SLC39A6, SLC44A1, SLC44A2, SLC46A1,
SLC47A1, SLC4A4, SLC4A7, SLC6A4, SLC6A6, SLC6A8, SLU7, SMAD9, SMARCC1, SMCHD1, SMCR8, SMIM10, SMIM11, SNAP25, SNRPD2, SNX27, SNX6, SOX2, SOX9, SPAG9, SPATC1L, SPATS2L, SPG21, SPHK2, SPOUT1,
SPPL2A, SPPL2B, SPRR3, SPSB3, SPTBN5, SRCIN1, SRD5A1, SRD5A3, SRFBP1, SRP54, SRPRB, SRRM2, SSBP3, SSBP4, SSH1, SSPN, SSTR2, SSX2IP, ST6GALNAC5, STAG2, STAMBP, STAU2, STIM2, STK24, STK39,
STOM, STX1B, STX4, STXBP4, SUMF2, SUPT16H, SV2A, SYK, SYNCRIP, SYNPR, TAB2, TAB3, TADA2A, TAF5L, TAF7L, TAFA2, TASOR2, TATDN1, TBC1D7, TBCC, TBCE, TBPL1, TBX20, TCEAL6, TCF7L1,
TCN2, TCOF1, TEAD2, TECPR1, TEF, TEN1, TENT5A, TESK1, TFRC, TGFB1, TGFBR3L, THAP4, THBS3, THUMPD3, THY1, TIMM50, TLNRD1, TM7SF2, TMEM114, TMEM164, TMEM169, TMEM185A, TMEM187, TMEM201, TMEM215,
TMEM245, TMEM38A, TMEM50B, TMEM51, TMEM53, TMEM60, TMOD2, TMPO, TMPRSS3, TMSB15B, TMUB2, TMX2, TNFAIP8L2-SCNM1, TNFRSF11B, TNFRSF21, TOLLIP, TOMM20, TOMM40, TOMM40L, TOMM7, TOR3A, TP53INP2, TPM4, TPPP3, TRAP1,
TRAPPC2L, TREX1, TRIM11, TRIM14, TRIM62, TRIM63, TRMT10B, TRMT9B, TRNP1, TSC22D3, TSEN2, TSEN34, TSG101, TSPAN10, TTC5, TTK, TTLL1, TTR, TUBA1A, TUBB, TUBB2A, TUBD1, TUBGCP3, TULP1, TULP3,
TUT1, TXN2, TXNDC5, TXNIP, UBA7, UBL5, UBL7, UBN2, UBXN4, UHMK1, UNC119, UPF3A, UPK1B, UPK3BL1, USF3, USP1, USP11, USP28, USP3, USP32, USP33, USP47, USP48, USP49, USP9X,
USP9Y, UTP14A, VARS2, VCAM1, VCL, VDAC2, VEZT, VILL, VMA22, VPS11, VPS26B, VPS36, VPS51, VSX1, WASHC2A, WBP1, WBP11, WDCP, WDR1, WDR19, WDR48, WDR75, WDR76, WDR83OS, WDR89,
XRCC1, YARS2, YIPF5, YWHAZ, ZBTB1, ZBTB24, ZBTB9, ZC2HC1A, ZC3H11A, ZDHHC13, ZFAND1, ZFAND5, ZFP30, ZFP82, ZFR, ZFYVE1, ZMYND8, ZNF2, ZNF200, ZNF232, ZNF234, ZNF253, ZNF266, ZNF331, ZNF358,
ZNF385A, ZNF414, ZNF473, ZNF480, ZNF518A, ZNF554, ZNF568, ZNF571, ZNF573, ZNF589, ZNF610, ZNF618, ZNF644, ZNF653, ZNF664, ZNF70, ZNF793, ZNF808, ZNF845, ZNHIT1, ZPLD1, ZSCAN20
